motor learning
Gallus gallus, Gene Ontology annotations

Any process in which an organism acquires a novel neuromuscular action or movement as the result of experience.

Identifier: GO:0061743
Parent terms: is a learning
Aspect: biological process
Evidence codes: IEA electronic annotation

Genes annotated directly (1):
- EN1 (engrailed homeobox 1): involved in, IEA
